Organism: Homo sapiens
Source: ChEA3 tissue library, osteoblast
Content: genes co-expressed with the factor in samples of this tissue

Co-expressed genes (300):
AKR1B15, C4BPB, FGF13, YBX1P7, PDE6A, RP11-1023L17.2, RDH16, STK33, DNAJC19P6, RP11-452D2.2, ACSM2A, GALR1, SLC28A2, ZNF670-ZNF695, AC008072.1, CCDC122, ZNF385C, NCMAP, NDUFB9P1, RP11-346C16.6, CTCFL, ANKLE1, RP11-124L9.2, IGSF6, KLRD1,
NOPCHAP1, RP11-719K4.7, EYS, GADL1, CCDC30, ANKRD36BP2, OLA1P3, TOGARAM2, APOL4, ALOX12P2, ITK, CCDC125, GUSBP2, AL023806.1, HELB, TMPRSS4, ANXA13, MYLK3, IGFL4, FBXO15, UNC80, DIPK2B, INSL6, CD6, RPAP2,
ZNF26, RP1-76C18.1, ADGRF1, NPAP1, HTN1, CSMD3, CCL16, KIAA2012, EFCAB12, TPH2, SLFN12L, FRK, CFAP221, TAC4, PPP5D1P, HCAR1, ATP10B, ZNF19, CAPS2, DCDC1, MGAT4C, HLA-DQA1, LRRC74B, KCNV1, HMGN1P12,
PLEKHD1, ACOXL, RP11-526A4.1, RP11-455G16.1, FAM228B, POTEC, RP11-188P8.3, TMEM236, STK31, RP11-169L17.3, TMC2, ZNF429, EPPIN, CFAP69, CTD-2110K23.1, ATP9B, HTN3, GOLGA2P5, CYB5R4, ZNF383, MTRFR, PTPN7, ASPA, ERVW-1, CFAP107,
MYO15A, FAM47E, SLC35E3, CYB5R5, AC109344.1, RP4-682E18.1, TCEANC, HNRNPA1P54, ZNF891, IQCF3, MCF2L2, ADGRE2, NCKAP1L, GSTO2, AL596220.1, FTO, REL, RP11-386I23.1, RP11-823P9.3, EFCAB3, FER1L5, COX5BP3, TTC7B, PRDM7, KIR3DX1,
FCRL5, ADGRD2, HTRA4, IYD, NWD1, ASB4, PLIN5, OR7D2, IGKV1-33, RP11-116O11.2, FAM135B, SULT1C5P, SLC6A20, SEC14L6, WDPCP, RP11-111M22.2, ABCB5, NUGGC, LINC02898, PATE4, ZBTB8B, SSTR2, SLC14A2, CYP3A5, ADH4,
RP3-492P14.2, LSM3P2, NRSN1, ZNF382, TMEM213, RP5-1063M23.3, GBP4, RP11-749H20.3, ASB3, PCDHA4, ZNF554, SIDT1, RP11-307A17.2, GRHL2, SPN, MYH7B, ATXN3, TTYH1, IGHVII-20-3, MUC5B, ZBP1, ZNF445, MRPS17P1, MEGF11, SACK1F,
DPY19L2P2, ZNF774, ZNF675, MIPOL1, ABO, FAM186A, MYORG, IBA57, SMAD2, INMT, OPRD1, TMEM212, DNM1P51, SRGAP3, ZNF430, CHRNA7, OPHN1, RP1-85D24.3, AGBL1, ADGRG2, REDIC1, F2RL3, RORC, ZNF200, MRLN,
CASP10, ZNF713, ADAM32, ZNF850, HYKK, ZNF233, ZNF519, NOS1, ZNF766, ALDH8A1, CFTR, C12orf76, TNFRSF9, STMND1, FYB2, LRRC57, MPV17L, NIBAN3, CCDC169, ZNF471, ARHGAP15, SPATA6L, KIAA1328, LIN28A, GRAMD4P3,
E2F3P2, KRT18P1, RGR, OTUD4P1, RP11-221H10.1, TEX9, ZNF506, RPL21P122, IKZF3, RP11-149F8.4, SLC16A10, ABCC13, RPS6KA5, SLC22A25, HBM, SCIMP, SLC27A5, RP11-536C10.3, ZNF611, SERPINA10, CIAO2AP1, ZNF431, ABHD1, KIF6, RP11-308D16.2,
ONECUT3, CYP4F8, RP11-14J16.1, KCNG4, LILRB4, C12orf60, PCBD2, LST1, CYP1A2, SLC44A3-AS1, ABHD12B, ORC4, RNF125, SLC24A4, SLC6A2, ABCC9, USP8, NPFFR1, ZNF562, RP11-153I24.5, RP11-398A8.1, CHP2, CFAP251, KPNA5, SULT1B1,
MTO1, RP11-10O17.1, PIK3C2G, PTH2R, FAM221A, PLEKHG6, RP11-74M13.4, RNFT2, RP11-124D2.7, RP5-1000K24.2, MACC1, LY9, RP11-849H4.2, SIGLEC8, HSH2D, MED9, C10orf53, VWA5B1, FAM241A, ZBTB3, IL12RB1, MTCO1P4, RP11-399F4.1, RP4-717M23.2, PGPEP1

Transcription factor: ZNF483 (zinc finger protein 483)
